EGFR Exon20ins mutant (EGFR Exon20ins)
Therapeutic Target Database, successful target

Gene: EGFR
Class: Kinase

Drugs by highest clinical status
Approved: Mobocertinib
Phase 1/2: DZD9008
